Organism: Homo sapiens
Source: TISSUES (Jensen lab), knowledge channel; confidence from 1 to 5
Aspect: BrendaTissueOBO

Genes annotated directly: confidence 4, UniProtKB-RC (10):
SOX11 PPP4R1 ABCB6 PDLIM7 TADA1 CNKSR1 CGN KCNMB2 SLC4A7 NET1

Term: neuroepithelium
1: Simple columnar epithelium made up of cells specialized to serve as sensory cells for the reception of external stimuli, as the sensory cells of the cochlea, vestibule, nasal mucosa, and tongue. 2: The epithelium of the ectoderm, from which the central nervous system is developed.
Identifier: BTO:0000314
Parent terms: is a epithelium; part of ectoderm
